Disease: hereditary hemorrhagic telangiectasia
Species: Homo sapiens
Database: GenCC gene-disease validity submissions
Identifier: MONDO:0019180

Genes (4):
- ACVRL1 (activin A receptor like type 1): limited (autosomal recessive, Ambry Genetics); supportive (autosomal dominant, Orphanet) PMID:20301525
- ENG (endoglin): supportive (autosomal dominant, Orphanet) PMID:20301525; strong (autosomal dominant, PanelApp Australia) PMID:7894484 PMID:10751092
- GDF2 (growth differentiation factor 2): supportive (autosomal dominant, Orphanet) PMID:23972370
- SMAD4 (SMAD family member 4): supportive (autosomal dominant, Orphanet) PMID:20301525
